Organism: Homo sapiens
Source: ChEA3 tissue library, brain
Content: genes co-expressed with the factor in samples of this tissue

Co-expressed genes (300):
RP3-382I10.3, AP000925.2, RBM22P4, CNTNAP5, KRT18P35, KRT8P20, RPL23AP51, ZNF767P, DPPA5P1, SGCD, RP11-15J10.9, H1-8, RP11-460E7.9, KLF17P1, CTD-2298J14.1, PHC1, AC068287.1, TRBV26, RP11-158D2.1, NDUFS5P5, CRHR2, RP11-1060J15.5, STRCP1, TRO, CFAP99,
AL355480.4, SLC6A21P, PTPRS, SRRM2, RP4-669L17.8, RP11-58A17.3, DOT1L, IGSF9B, EI24P3, EEF2, UBR4, WASH5P, GTF2I, POTED, ZNF75D, ZBTB16, ZNF331, SPRR4, CHD3, OR10G6, SPATA31E2P, ILF3, RP1-196A12.1, USP9YP25, L3MBTL1,
AC064853.3, OR6W1P, NUP58P1, KRTAP6-3, HSPE1P11, LLGL1, CEACAM3, TRRAP, AC128677.3, RP1-200G19.1, DPYSL5, AL513412.1, CHD4, NXF2B, KLHDC7B, PTPRF, BRD2, EIF4G1, LRFN4, NUTM2A, AARS1, SCOCP1, AGRN, TUBB2B, SCRIB,
PCDHB6, ZMIZ1, PRR12, NUMA1, TRIM28, KLC4, C2orf78, TRIM17, PLCG1, GOLGA6L2, RP11-133N21.7, AL358852.1, SLC34A3, U2AF2, LDB1, DHX8, FADS2, AC009014.3, ZC3HAV1L, UBTFL2, PRRC2A, SH2D3C, PPP1R18, DNM2, NEO1,
SF3A2, MIA-RAB4B, PSAPL1, FSCN1, WWP1P1, CELSR3, TMPRSS11E, DYNLL1P1, ACIN1, ARID1B, PTOV1, TTYH3, KHSRP, ABL1, MCL1, TCAF1P1, DCHS1, NOTCH1, RAI1, SLC7A3, MED13L, CHD8, FASN, PCDHB2, DBN1,
DPYSL3, BAG6, MYO9B, FARSA, TUBB, DYNC1H1, SSUH2, SMARCD1, UMOD, CCAR2, RP11-274B21.12, HDAC7, VANGL2, ZNF512B, NES, RP11-599B13.9, LANCL2, TNRC18, PLXNB2, PANX3, CTNND1, RP11-299A16.1, LSS, TUBB3, HECTD4,
CARMIL3, ZZEF1, GSC2, TRIO, CYTH2, CASTOR2, FAM86HP, RP5-1120P11.4, PLXNA1, RP11-848G14.5, KIF21B, ANKS1A, INCA1, SF3B3, SPDYE18, RPL7AP65, RP11-482L11.1, ZNF536, DSCAML1, SRCAP, PRRC2B, RPL4, DDR1, CACNA1H, YBX1,
SLC4A8, OBSCN, MAZ, DOCK6, HDAC6, RCC2, APC2, PHKA2, DDX17, VCP, TRBV26OR9-2, MAST2, CELSR2, RP11-375N9.2, HNRNPU, ST13P21, EP400, UNK, MARK4, WDR6, CPSF1, KLF15, HNRNPUL1, CTD-2134P3.2, DNAJC11,
NUTM2D, RPL21P121, CDH24, GTF3C1, SFPQ, CICP14, PTBP1, TSSK5P, EIF4A1, CDC42BPB, ATXN2L, RAB4B-EGLN2, LIMK2, KDM5C, DISP3, MARCKSL1, EP300, PLXNB1, CCDC71, EEF1A1P3, CDHR5, ADAMTS10, LLNLF-173C4.1, ZNF646, SMARCA4,
LENG8, ASXL1, ANO8, SBF1, MICAL1, PRR13P3, BLTP2, LTBP4, ACACA, SF1, AAAS, SEPTIN9, ATP8A2P2, GLYATL1B, DAPK1, SREBF2, RP11-974F13.5, PPP6R2, EWSR1, TRPM5, CTD-3018O17.5, DIDO1, ATAD3A, REPIN1, HSF1,
SPEG, AKAP8L, PCNX3, BOC, INTS1, CSPG4P10, CTD-2571E19.3, PKN1, FAM171A1, PHB1P19, FBXL19, SUPT6H, RPL7P18, EFNA2, RP11-958N24.1, HIRA, EEF1D, MAPKAPK5, C15orf62, NOTCH3, STRADA, NOP9, SEMA5B, ARHGAP35, TECTA,
CD1C, SLC25A29, SEC61A1, ZNF768, WIZ, CYP2D8P, TBC1D3L, RP11-353N4.5, MAP3K7, ANKLE2, KRT8P2, PODXL2, HTT, AKT1, RP11-206L10.2, GFI1, ST13P11, INCENP, SBK1, MVD, MIOXP1, TEAD3, ZNF530, RP11-178H8.3, HNRNPUL2-BSCL2

Transcription factor: ZXDC (ZXD family zinc finger C)
